Relations of Homo sapiens SNORA75 in curated interaction databases, through Pathway Commons

SNORA75 interacts with NHP2 (BioGRID) [PMID 33852194].